Gene group: Cut homeobox transcription factors (CUT)
Species: Drosophila melanogaster
Database: FlyBase gene groups
Identifier: FBgg0000741
Parent terms: subgroup of Homeobox transcription factors (HBTF)

Members (3):
- ct (cut)
- dve (defective proventriculus)
- onecut (onecut)
